# mitochondrial electron transport, ubiquinol to cytochrome c

Organism: Schizosaccharomyces pombe
Source: Gene Ontology annotations
Aspect: biological process
Evidence codes: IBA biological aspect of ancestor; IEA electronic annotation; IGI genetic interaction; NAS non-traceable author statement

The transfer of electrons from ubiquinol to cytochrome c that occurs during oxidative phosphorylation, mediated by the multisubunit enzyme known as complex III.

Genes annotated directly (10):
- rip1 (ubiquinol--cytochrome-c reductase catalytic subunit Rip1): involved in, NAS PMID:37939086; IGI with UniProtKB:P08067 PMID:8663290; IBA
- qcr8 (ubiquinol--cytochrome-c reductase subunit Qcr8): involved in, NAS PMID:37939086; IGI with UniProtKB:P08525 PMID:9395324; IEA; IBA
- cyt1 (cytochrome c1 Cyt1): involved in, NAS PMID:37939086; IBA
- cob1 (cytochrome b, Cob1 (predicted)): involved in, NAS PMID:37939086; IBA
- qcr6 (ubiquinol-cytochrome-c reductase complex subunit 8): involved in, NAS PMID:37939086; IEA; IBA
- qcr2 (ubiquinol-cytochrome-c reductase complex core protein Qcr2): involved in, NAS PMID:37939086; IBA
- cyc1 (cytochrome c): involved in, IBA
- qcr10 (ubiquinol-cytochrome-c reductase complex subunit Qcr10): involved in, NAS PMID:37939086; IEA; IBA
- qcr9 (ubiquinol--cytochrome-c reductase subunit 9): involved in, NAS PMID:37939086; IEA; IBA
- qcr7 (ubiquinol-cytochrome-c reductase complex subunit 6): involved in, NAS PMID:37939086; IEA; IBA

Complexes and other annotated entities (1):
- Mitochondrial respiratory chain complex III: involved in, NAS PMID:37939086

Identifier: GO:0006122
Parent terms: is a aerobic electron transport chain; part of mitochondrial ATP synthesis coupled electron transport
